Set: PMC7403317-41598 2020 69905 MOESM5 ESM.xlsx-3 4-Supplementary Table 3 4 Co-expression Patterns Of Three lncRNAs RNAs Up-Regulated With mRNAs In HER2-enriched Coefficient Is Correlation Pearson ERBB2
Species: Homo sapiens
Database: Enrichr library Rummagene kinases
Study: PMC7403317
Set type: gene sets mined from supplementary tables of open-access papers
Resource: https://rummagene.com/

Genes (1206):
AADACL3, AARD, AASDH, ABCB5, ABCB6, ABCC8, ABCG1, ABCG2, ABHD11, ABHD4, ACER2, ACOT1, ACOT2, ACP3, ACRBP, ACTR1B, ACVR2A, ACY3, ADAM22, ADAMTS1, ADAMTS4, ADAMTS7, ADCY3, ADIPOR1, ADRB2,
ADRM1, AFF3, AGFG2, AGPAT5, AGR2, AIFM1, AIFM3, AJM1, AK1, AKAP5, AKAP6, AKIRIN2, ALDH6A1, ALG1, ALG11, ALG1L2, ALYREF, AMD1, AMDHD1, AMIGO2, AMOT, ANKRD27, ANKRD34B, ANKRD37, ANKRD6,
ANKS1B, ANO3, ANO5, ANP32A, ANP32CP, ANXA13, ANXA2R, AP2M1, AP3B1, AP5M1, APCDD1, ARAP3, ARB2A, ARCN1, ARFGEF2, ARHGAP20, ARHGAP28, ARHGEF10L, ARHGEF15, ARHGEF25, ARHGEF28, ARHGEF40, ARID4A, ARL5A, ARL5B,
ARL6IP5, ARMC10, ARMC7, ARMH1, ARMH3, ARPP19, AS3MT, ASAH2, ASAP1, ASB8, ASXL2, ATF7IP, ATG10, ATG12, ATG5, ATN1, ATP2C2, ATP6V0B, ATP6V1D, ATXN10, AWAT2, AXL, B3GNT2, B3GNT3, B4GALT6,
BASP1, BBS10, BCDIN3D, BCL2L1, BCL6B, BET1L, BHLHE40, BLCAP, BMP5, BMP7, BMPER, BNIP3, BPGM, BPHL, BPIFB2, BRD10, BSN, BTBD2, BUB1B-PAK6, C1GALT1, C1GALT1C1, C2CD2L, CA5B, CABP1, CACHD1,
CACNG7, CACTIN, CALM1, CALM2, CAMK1, CASD1, CASKIN2, CASP3, CAST, CBLN2, CBS, CBX3, CBY1, CCBE1, CCDC126, CCDC158, CCDC70, CCDC74A, CCDC74B, CCDC81, CCN4, CCNB1IP1, CD164, CD248, CD276,
CD99, CDAN1, CDC27, CDC40, CDC50B, CDCA2, CDCA3, CDH10, CDH12, CDH24, CDK14, CDK5RAP2, CDS1, CEACAM1, CEACAM21, CEACAM3, CEACAM4, CEACAM5, CEACAM6, CEACAM7, CEP131, CEP170B, CEP44, CERCAM, CERT1,
CES1, CES1P1, CES3, CFAP68, CFL1, CGGBP1, CHD8, CHMP2B, CHMP7, CHRD, CHRNA10, CHRNA6, CHST1, CHST12, CHSY1, CHSY3, CLDN5, CLDN8, CLDN9, CLGN, CLIC3, CLINT1, CLIP2, CLIP3, CLN6,
CLRN3, CLSTN2, CLVS1, CNEP1R1, CNKSR1, CNN1, CNTN4, COBL, COG2, COG5, COG7, COL13A1, COL18A1, COL20A1, COL2A1, COL4A6, COL5A3, COL7A1, COMMD10, COMMD4, COQ10B, CORIN, CORO2B, COX20, CPB1,
CPEB1, CPS1, CPT1A, CRCP, CREB1, CREB3L1, CREB3L4, CRISPLD2, CRYBA2, CSMD1, CSNK1G1, CSNK2A1, CSNK2A3, CTAGE1, CTAGE15, CTAGE4, CTAGE6, CTAGE8, CTAGE9, CTNNB1, CWH43, CXCL17, CYB561, CYB561D2, CYB5A,
CYFIP2, CYP4F11, CYP4F12, CYP4F2, CYSLTR1, CZIB, DACH1, DAPK3, DAPL1, DBNDD1, DCAF5, DCTN1, DDIT4L, DDT, DDTL, DDX59, DDX6, DEFB128, DENND5A, DHRS9, DIAPH2, DIDO1, DIO1, DIO3, DIRAS1,
DLD, DNAAF3, DNAJA3, DNAJB14, DNAJB5, DNM1, DOCK1, DOT1L, DRAXIN, DRG2, DSEL, DSG1, DUSP16, DUSP18, DUSP28, DVL3, DYNC2I2, EAF2, EBP, ECH1, EDC3, EDEM2, EEIG1, EEPD1, EFCAB12,
EHBP1, EIF2AK1, ELL2, ELOVL4, EMID1, EMILIN3, ENKUR, EPAS1, EPHX4, ERGIC1, ERGIC2, ERGIC3, ERN2, ETHE1, EWSR1, EXOC1, EXOC2, EXOSC1, EZR, F10, F2RL2, FAH, FAM227B, FAM3B, FAM47E,
FAM47E-STBD1, FAP, FASTKD3, FBLIM1, FBLN7, FBXL15, FBXO38, FBXO43, FBXO8, FBXW7, FCN1, FCN2, FERMT2, FEZF1, FJX1, FKBP10, FKBP1B, FLNC, FLRT3, FMN2, FMO5, FN1, FOXD1, FOXD4, FOXD4L1,
FOXD4L3, FOXD4L4, FOXD4L5, FOXD4L6, FOXH1, FPGS, FRMPD2, FRMPD2B, FSD1L, FTH1, FUT2, FUT2BP, FXYD4, FXYD7, FZD1, FZD10, FZR1, G3BP2, GAA, GABRB2, GABRQ, GADD45B, GAL3ST2, GALNT3, GAS2L1,
GCFC2, GDAP2, GEM, GFPT1, GGPS1, GGT7, GID8, GIN1, GINS3, GJB5, GLI3, GLRB, GLRX5, GLYR1, GNE, GNGT1, GORASP2, GP1BB, GPHRA, GPHRB, GPR179, GPR35, GPR83, GRB10, GREB1,
GREM1, GRID1, GRIK1, GSAP, GTSE1, GUK1, GULP1, H1-1, H1-4, H1-6, H2AC7, H2AJ, HAMP, HAS2, HECTD2, HEPACAM, HEPACAM2, HEYL, HIC2, HIGD1B, HIPK1, HK2, HLA-DRB1, HLA-DRB3, HLA-DRB4,
HLA-DRB5, HMGN3, HNRNPK, HNRNPM, HOMER2, HOXA2, HOXA3, HOXD12, HPGDS, HPS4, HS6ST2, HSD17B2, HSPA12A, IBSP, IBTK, ICE1, ID2, IDH2, IDH3B, IFNAR1, IFT122, IFT22, IFT46, IGF2, IL13,
IL23R, IMP4, IMPACT, INCENP, ING2, ING3, INKA2, INO80B, INO80D, INPPL1, INS, INSIG2, INSR, INTS5, IP6K3, IQCJ, IRAK2, IRF2BP1, IRS1, IRS2, ISCA2, ISOC2, ITCH, ITGA5, ITGAV,
ITGB5, JMY, KATNAL1, KATNIP, KBTBD3, KCNA2, KCND2, KCNH1, KCNK18, KCTD5, KDM1A, KDM4B, KDM4C, KIAA1210, KIAA1671, KIF5C, KIRREL1, KLF2, KLF3, KLF5, KLHL20, KLHL8, KMT2E, KRT24, KRT72,
KRT79, KRT83, KRT86, KRTAP10-1, KRTAP10-10, KRTAP10-11, KRTAP10-12, KRTAP10-2, KRTAP10-3, KRTAP10-4, KRTAP10-5, KRTAP10-6, KRTAP10-8, KRTAP10-9, KY, LAMA1, LAYN, LCOR, LDHD, LGALS4, LGALS7, LGALS7B, LILRA5, LIN7B, LMBRD1,
LMCD1, LMNB2, LPAR4, LRFN3, LRIT2, LRP1, LRP12, LRP1B, LRRC32, LRRC45, LRRTM2, LRWD1, LTBP3, LTN1, LYG2, LYPD3, LYRM7, LYSMD3, MAB21L1, MAD2L1BP, MAFG, MAGEA1, MAGEA10, MAGEA11, MAGEA12,
MAGEA2, MAGEA2B, MAGEA3, MAGEA4, MAGEA6, MAGEA8, MAGEA9, MAGEA9B, MANEA, MAP1A, MAPK14, MAPK1IP1L, MBD3, MBLAC2, MC3R, MCAM, MDGA2, MEPCE, MEPE, METTL21C, MGAT4C, MIA2, MIA3, MICA, MICALL1,
MICB, MIIP, MIOS, MLLT1, MLLT11, MLST8, MLYCD, MMP10, MMP11, MMP14, MMP16, MMP19, MMP25, MMP7, MNX1, MORF4L1, MPC1, MREG, MRGPRF, MROH6, MRPL45, MRPS11, MSH3, MTA1, MTERF1,
MTF2, MTFP1, MTG2, MTHFS, MTO1, MTTP, MUC15, MUC5B, MXRA7, MYF6, MYH9, MYLIP, MYO3A, MYOD1, MZB1, NAA30, NANOS2, NAPEPLD, NAT1, NAT2, NAV2, NBAS, NCAM2, NCLN, NCOR1,
NCS1, NDRG4, NEFH, NEK10, NES, NF2, NFIA, NFIC, NHEJ1, NID1, NIT1, NKAIN1, NKD2, NKX2-5, NKX2-6, NLRP2, NLRP7, NME1-NME2, NME2, NME2P1, NOL7, NOS2, NOVA1, NPAS3, NPR3,
NREP, NRIP3, NSUN3, NT5C2, NT5DC1, NTSR2, NUDT10, NUDT11, NUDT16L1, NUP153, NUP210L, NUP85, NUS1, OAZ2, OBSCN, OIP5, OR10A4, OR10H1, OR10H2, OR10H5, OR2M2, OR2M3, OR2M5, OR2M7, OR2T12,
OR2T33, OR2T8, OR2W3, OR4A5, OR4A8, OR4C15, OR4K2, OR51F2, OR51I1, OR52A5, OR52E6, OR52E8, OR56A3, OR5J2, OR5M11, OR6C65, OR6N1, OR7A10, OR7A17, ORC3, ORC5, ORM1, ORM2, OSBPL2, OSMR,
OTOR, OTUD7B, OXCT2, PABIR1, PABIR3, PABPC1L2B, PACS2, PADI2, PADI3, PAGR1, PAK1, PAK6, PALD1, PAPOLA, PAQR4, PARP2, PARVB, PATE1, PCSK9, PDE4D, PDE4DIP, PDGFA, PDK1, PDPK1, PDPK2P,
PDSS2, PDXDC1, PDXDC2P, PDZRN3, PES1, PEX16, PEX2, PEX5, PFKM, PFN4, PGGT1B, PGLYRP1, PGLYRP2, PGM3, PHAX, PHC1, PHF5A, PHLDA3, PHOX2A, PIERCE1, PIGA, PIGM, PIGU, PIP5K1B, PJA2,
PKD2, PKM, PKN3, PLA2G10, PLAGL2, PLCB1, PLCB4, PLSCR4, PLXNA4, PLXND1, PMP22, PMPCB, PMS2, PNMA5, PNPLA2, POLR2G, POMT2, PON2, POP1, POU4F3, PPDPF, PPIG, PPIP5K2, PPM1F, PPP1R12C,
PPP1R14D, PPT1, PRC1, PRDM5, PRDX5, PRKAR2B, PRKD1, PRLR, PRMT5, PRRC1, PRSS22, PSG1, PSG3, PSG4, PSG6, PSG7, PSG8, PSG9, PSMB11, PSMC2, PSMC3, PTK2B, PTPMT1, PTPN1, PTPN5,
PTPN9, PTPRT, PTRH1, PUM2, PUS7L, PXYLP1, QRSL1, QSOX1, R3HCC1L, RAB11FIP2, RAB11FIP4, RAB11FIP5, RAB19, RAB3GAP1, RAB3IL1, RAB4A, RABIF, RAD21, RAD51B, RAD54B, RAI2, RAMP1, RANBP9, RAP1GDS1, RAP2C,
RAPGEF2, RBAK, RBBP7, RBBP8, RBM12, RBPJ, RBPMS2, RCAN3, RCN1, RCN3, RERG, RETN, RETSAT, RFESD, RFPL1, RFPL2, RFPL3, RFPL4A, RFPL4AL1, RGP1, RGS22, RGS3, RHBDD2, RHBDD3, RHOA,
RHOBTB1, RINT1, RIOK2, RIPK1, RNASE2, RNASE3, RND1, RNF128, RNF144A, RNF144B, RNF212B, RNF214, RNF43, RNGTT, RO60, ROPN1L, RPA3, RPH3AL, RPL37A, RPL37AP8, RPN2, RRAGA, RRAS, RSBN1, RTN3,
RTN4, RTN4IP1, RUNDC1, RWDD2A, RXRG, RYBP, S100A11, S100A13, S100A14, S100A16, SALL1, SALL2, SAMD10, SAMD14, SAMD5, SAMM50, SCAF4, SCARF2, SCG5, SCN7A, SCUBE1, SEC14L2, SEC24A, SEMA6A, SERAC1,
SERINC1, SERINC4, SERPINA11, SERPINC1, SERTAD3, SETMAR, SFSWAP, SFT2D3, SGCB, SGTA, SH3BGRL2, SH3GL1, SH3PXD2B, SHOX2, SIN3B, SIRT5, SKIC2, SKIC3, SLC13A2, SLC13A3, SLC13A4, SLC15A4, SLC1A5, SLC20A1, SLC24A2,
SLC25A25, SLC25A30, SLC25A4, SLC25A40, SLC26A4, SLC27A4, SLC2A1, SLC2A5, SLC30A6, SLC35A4, SLC35B3, SLC35D4, SLC35F1, SLC39A3, SLC44A1, SLC44A4, SLC5A8, SLC5A9, SLC66A2, SLC67A2, SLC7A11, SLC9A8, SLU7, SLX4IP, SLX9,
SMAD3, SMARCA1, SMARCB1, SMC2, SMCR8, SMPD2, SMTN, SNRPD3, SNX17, SNX33, SOCS4, SOS2, SOX2, SP5, SPAG4, SPAG9, SPCS1, SPECC1L, SPOCK3, SPPL2B, SPSB1, SPTAN1, SREK1IP1, SRP19, SRPK3,
SRRD, SSBP3, SSR1, ST3GAL6, ST6GALNAC1, STAP2, STAU1, STK35, STK38, STK39, STRADB, STX19, STX3, STX7, STYX, SUCO, SURF4, SWT1, SYNDIG1L, SYNJ1, SYT14, TAC3, TAF7, TAMALIN, TAS2R10,
TAS2R3, TAS2R38, TAS2R4, TBC1D13, TBCC, TBCK, TBL1XR1, TBX10, TCAIM, TCEA3, TCEAL7, TCEANC, TCF12, TCF7L1, TCIM, TDP1, TEAD2, TEC, TECTA, TEFM, TENT5C, TEX22, TEX29, TFB1M, TFPI2,
TGFB2, THOC5, THOP1, THSD7B, TIE1, TIMM10, TIMM17B, TIMP2, TLCD3A, TM4SF19, TM9SF3, TM9SF4, TMCC3, TMEM108, TMEM123, TMEM14B, TMEM14C, TMEM14DP, TMEM14EP, TMEM178B, TMEM192, TMEM204, TMEM218, TMEM67, TMEM81,
TMEM87B, TMPRSS11A, TMPRSS11B, TMPRSS4, TNFAIP6, TNFRSF10A, TNFRSF10B, TNFRSF10C, TNFRSF10D, TNFRSF11A, TNFRSF4, TNN, TOR4A, TPD52L2, TPGS1, TPH2, TPM1, TPM4, TPMT, TRABD2B, TRAF6, TRAM1L1, TRAPPC10, TRAPPC11, TRIB3,
TRIM23, TRIM32, TRIM43, TRIM43B, TRIM49, TRIM49B, TRIM49C, TRIM49D1, TRIM49D2, TRIM51, TRIM51G, TRIM56, TRIM64, TRIM64B, TRIM64C, TRIM71, TRIM77, TRMU, TSBP1, TSC22D1, TSPAN1, TSPAN13, TSPAN9, TTC17, TTC28,
TTC9, TTC9C, TTL, TTLL12, TUBA1A, TUBB1, TUBB2A, TVP23B, TVP23C, TVP23C-CDRT4, TXNDC11, TXNDC5, TXNIP, TYRO3, TYRP1, UBE2E1, UBOX5, UBQLN3, UBQLNL, UBR2, UBR4, UBR5, UBTD1, UCHL1, UFL1,
UFSP1, UFSP2, ULK3, UNC5C, UPF1, UQCC4, UQCR10, USH1C, USO1, USP35, VCPKMT, VGLL2, VIPR1, VN1R2, VN1R3, VSTM4, VSX1, VWDE, WDR36, WDR55, WDSUB1, WIPI1, WIZ, WNT3, WNT5A,
YEATS2, YIPF4, YIPF5, YPEL2, YTHDF1, YWHAH, ZAR1L, ZBED4, ZBTB1, ZBTB18, ZBTB24, ZBTB47, ZC3H10, ZCCHC10, ZCCHC9, ZFAND5, ZFP14, ZFP3, ZFYVE27, ZG16B, ZNF117, ZNF160, ZNF174, ZNF219, ZNF296,
ZNF347, ZNF358, ZNF418, ZNF469, ZNF486, ZNF490, ZNF506, ZNF524, ZNF585A, ZNF585B, ZNF592, ZNF595, ZNF654, ZNF665, ZNF679, ZNF708, ZNF716, ZNF718, ZNF722, ZNF726, ZNF728, ZNF732, ZNF735, ZNF791, ZNF90,
ZPBP, ZPLD1, ZSCAN2, ZSCAN21, ZXDA, ZXDB
